Organism: Drosophila melanogaster
Source: FlyBase phenotype annotations (phenotypic class, or the anatomical structure affected)

Genes whose perturbation gives this phenotype (1):
- pnt (pointed): pnt<Δ56> PMID:8244007; pnt<Δ18> PMID:8244007

Phenotype: larval abdominal 7 posterior commissure
Any larval abdominal posterior commissure (FBbt:00001125) that is part of some larval abdominal 7 neuromere (FBbt:00111039).
Identifier: FBbt:00001132
Parent terms: is a larval abdominal posterior commissure; part of larval abdominal 7 neuromere
